# HYPOTHYROIDISM, CONGENITAL, NONGOITROUS, 3

Organism: Homo sapiens
Source: DisGeNET, all sources
Class: Disease or Syndrome

Score below 0.1, mostly text-mined (8):
TSHR, GNAS, CHNG3, GHRH, PTH, NKX2-1, PAX8, DUOX2

UMLS: C2940785
